microRNA set: AC002398.13
Species: Homo sapiens
Database: miEAA, NPInter precursor

microRNAs (2):
- hsa-mir-411
- hsa-mir-122
